Organism: Homo sapiens
Source: Enrichr library BioPlex 2017
Set type: proteins that physically interact with the named protein or belong to its complex
Resource: http://bioplex.hms.harvard.edu/

Genes (36):
- ALG5 (ALG5 dolichyl-phosphate beta-glucosyltransferase)
- AP3M1 (adaptor related protein complex 3 subunit mu 1)
- SARAF (store-operated calcium entry associated regulatory factor)
- HTR3A (5-hydroxytryptamine receptor 3A)
- AP3D1 (adaptor related protein complex 3 subunit delta 1)
- SLC75A1 (solute carrier family 75 member 1)
- AP3S2 (adaptor related protein complex 3 subunit sigma 2)
- ZDHHC9 (zDHHC palmitoyltransferase 9)
- TMBIM6 (transmembrane BAX inhibitor motif containing 6)
- ATP2B2 (ATPase plasma membrane Ca2+ transporting 2)
- PIGN (phosphatidylinositol glycan anchor biosynthesis class N)
- C3AR1 (complement C3a receptor 1)
- SLC51A (solute carrier family 51 member A)
- SLC61A1 (solute carrier family 61 member 1)
- SLC4A8 (solute carrier family 4 member 8)
- GPRC5C (G protein-coupled receptor class C group 5 member C)
- TMEM242 (transmembrane protein 242)
- PTGIR (prostaglandin I2 receptor)
- ATP11C (ATPase phospholipid transporting 11C (ATP11C blood group))
- AP3S1 (adaptor related protein complex 3 subunit sigma 1)
- GHITM (growth hormone inducible transmembrane protein)
- SERINC1 (serine incorporator 1)
- LGALS3 (galectin 3)
- NMUR2 (neuromedin U receptor 2)
- ARL10 (ARF like GTPase 10)
- ATP6V0A1 (ATPase H+ transporting V0 subunit a1)
- CISD2 (CDGSH iron sulfur domain 2)
- AP3B1 (adaptor related protein complex 3 subunit beta 1)
- ENTREP1 (endosomal transmembrane epsin interactor 1)
- LGALS8 (galectin 8)
- TPRA1 (transmembrane protein adipocyte associated 1)
- GPHRB (golgi pH regulator B)
- SLC45A2 (solute carrier family 45 member 2)
- SLC44A5 (solute carrier family 44 member 5)
- PTPN1 (protein tyrosine phosphatase non-receptor type 1)
- YIPF4 (Yip1 domain family member 4)

Gene list: TMEM63A
